Organism: Homo sapiens
Source: miEAA, GO Annotations indirect mature

microRNAs (78):
- hsa-miR-103a-3p
- hsa-miR-106a-3p
- hsa-miR-1250-3p
- hsa-miR-1277-5p
- hsa-miR-137-3p
- hsa-miR-151a-5p
- hsa-miR-151b
- hsa-miR-15a-5p
- hsa-miR-15b-5p
- hsa-miR-16-5p
- hsa-miR-181a-5p
- hsa-miR-181b-5p
- hsa-miR-181c-5p
- hsa-miR-181d-5p
- hsa-miR-1908-5p
- hsa-miR-195-5p
- hsa-miR-199a-3p
- hsa-miR-199a-5p
- hsa-miR-218-5p
- hsa-miR-25-3p
- hsa-miR-3125
- hsa-miR-3150b-3p
- hsa-miR-32-5p
- hsa-miR-320a-3p
- hsa-miR-335-5p
- hsa-miR-33a-3p
- hsa-miR-3606-3p
- hsa-miR-363-3p
- hsa-miR-367-3p
- hsa-miR-3672
- hsa-miR-369-3p
- hsa-miR-374a-5p
- hsa-miR-374b-5p
- hsa-miR-375-3p
- hsa-miR-3916
- hsa-miR-3925-5p
- hsa-miR-410-3p
- hsa-miR-424-5p
- hsa-miR-4261
- hsa-miR-4262
- hsa-miR-4271
- hsa-miR-4282
- hsa-miR-433-3p
- hsa-miR-4496
- hsa-miR-451b
- hsa-miR-4725-3p
- hsa-miR-4784
- hsa-miR-497-5p
- hsa-miR-5011-5p
- hsa-miR-505-5p
- hsa-miR-513a-3p
- hsa-miR-513c-3p
- hsa-miR-541-5p
- hsa-miR-543
- hsa-miR-548a-3p
- hsa-miR-548ar-3p
- hsa-miR-548az-3p
- hsa-miR-548c-3p
- hsa-miR-548e-3p
- hsa-miR-548f-3p
- hsa-miR-5582-3p
- hsa-miR-561-5p
- hsa-miR-5681a
- hsa-miR-5692b
- hsa-miR-5692c
- hsa-miR-577
- hsa-miR-6077
- hsa-miR-6780b-5p
- hsa-miR-6783-5p
- hsa-miR-6830-5p
- hsa-miR-6835-3p
- hsa-miR-6838-5p
- hsa-miR-6859-5p
- hsa-miR-6864-3p
- hsa-miR-873-3p
- hsa-miR-889-3p
- hsa-miR-92a-3p
- hsa-miR-92b-3p

microRNA set: regulation of amyloid precursor protein catabolic process (GO:1902991)
